Organism: Homo sapiens
Source: Harmonizome dataset GWASdb SNP-Phenotype Associations
Set type: phenotype
Association: gene-phenotype associations by manual GWAS curation
Measurement: genetic association by data aggregation from genome-wide association and other genetic association studies

Genes (145):
- SCN10A (sodium voltage-gated channel alpha subunit 10)
- NOS1AP (nitric oxide synthase 1 adaptor protein)
- SCN5A (sodium voltage-gated channel alpha subunit 5)
- NFIA (nuclear factor I A)
- ARHGAP24 (Rho GTPase activating protein 24)
- CEP85L (centrosomal protein 85L)
- TBX5 (T-box transcription factor 5)
- CAV1 (caveolin 1)
- KCNE1 (potassium voltage-gated channel subfamily E regulatory subunit 1)
- KCNH2 (potassium voltage-gated channel subfamily H member 2)
- KCNQ1 (potassium voltage-gated channel subfamily Q member 1)
- MYH6 (myosin heavy chain 6)
- PRKAG2 (protein kinase AMP-activated non-catalytic subunit gamma 2)
- CNOT1 (CCR4-NOT transcription complex subunit 1)
- STK32B (serine/threonine kinase 32B)
- XYLB (xylulokinase)
- EXOG (exo/endonuclease G)
- ACVR2B (activin A receptor type 2B)
- KCNB2 (potassium voltage-gated channel subfamily B member 2)
- SLIT2 (slit guidance ligand 2)
- SFRP2 (secreted frizzled related protein 2)
- RYR2 (ryanodine receptor 2)
- CFAP44 (cilia and flagella associated protein 44)
- PDE4B (phosphodiesterase 4B)
- NPAS3 (neuronal PAS domain protein 3)
- TBC1D2B (TBC1 domain family member 2B)
- CFTR (CF transmembrane conductance regulator)
- ETV6 (ETS variant transcription factor 6)
- COL26A1 (collagen type XXVI alpha 1 chain)
- CD244 (CD244 molecule)
- TLR2 (toll like receptor 2)
- HSPA8 (heat shock protein family A (Hsp70) member 8)
- TSPYL1 (TSPY like 1)
- CXCL9 (C-X-C motif chemokine ligand 9)
- PRORP (protein only RNase P catalytic subunit)
- CDKN3 (cyclin dependent kinase inhibitor 3)
- NRG2 (neuregulin 2)
- MAPK6 (mitogen-activated protein kinase 6)
- GREB1 (growth regulating estrogen receptor binding 1)
- FBXL17 (F-box and leucine rich repeat protein 17)
- PDE5A (phosphodiesterase 5A)
- RNF175 (ring finger protein 175)
- MAGI2 (membrane associated guanylate kinase, WW and PDZ domain containing 2)
- RNF207 (ring finger protein 207)
- GRM8 (glutamate metabotropic receptor 8)
- AHCYL2 (adenosylhomocysteinase like 2)
- ADCY8 (adenylate cyclase 8)
- FAM169A (family with sequence similarity 169 member A)
- PCMTD1 (protein-L-isoaspartate (D-aspartate) O-methyltransferase domain containing 1)
- ZNF518A (zinc finger protein 518A)
- DDX10 (DEAD-box helicase 10)
- ABLIM3 (actin binding LIM protein family member 3)
- BMP3 (bone morphogenetic protein 3)
- ATP1B1 (ATPase Na+/K+ transporting subunit beta 1)
- CGREF1 (cell growth regulator with EF-hand domain 1)
- LRRC4C (leucine rich repeat containing 4C)
- CAPZA1 (capping actin protein of muscle Z-line subunit alpha 1)
- DLGAP1 (DLG associated protein 1)
- CYP4F2 (cytochrome P450 family 4 subfamily F member 2)
- PTBP2 (polypyrimidine tract binding protein 2)
- ANGPT1 (angiopoietin 1)
- SYT17 (synaptotagmin 17)
- DENND4A (DENN domain containing 4A)
- TFDP2 (transcription factor Dp-2)
- PXDNL (peroxidasin like)
- UVRAG (UV radiation resistance associated)
- TDRD1 (tudor domain containing 1)
- LIG3 (DNA ligase 3)
- MEIS1 (Meis homeobox 1)
- NKX2-5 (NK2 homeobox 5)
- ITGA9 (integrin subunit alpha 9)
- FADS1 (fatty acid desaturase 1)
- WNT11 (Wnt family member 11)
- C18ORF21
- TCL6 (T cell leukemia/lymphoma 6)
- DPT (dermatopontin)
- TMEM44 (transmembrane protein 44)
- ARHGAP10 (Rho GTPase activating protein 10)
- PTPRG (protein tyrosine phosphatase receptor type G)
- RPRD1A (regulation of nuclear pre-mRNA domain containing 1A)
- PDE3A (phosphodiesterase 3A)
- SLC4A4 (solute carrier family 4 member 4)
- CLDN15 (claudin 15)
- IL5RA (interleukin 5 receptor subunit alpha)
- ELMO1 (engulfment and cell motility 1)
- MICAL2 (microtubule associated monooxygenase, calponin and LIM domain containing 2)
- SAMD3 (sterile alpha motif domain containing 3)
- TTN (titin)
- TRPM7 (transient receptor potential cation channel subfamily M member 7)
- OSBPL6 (oxysterol binding protein like 6)
- MYO3A (myosin IIIA)
- CNTNAP2 (contactin associated protein 2)
- CCND2 (cyclin D2)
- PDZRN3 (PDZ domain containing ring finger 3)
- VWC2L (von Willebrand factor C domain containing 2 like)
- CLDN14 (claudin 14)
- BCL6 (BCL6 transcription repressor)
- FOXP1 (forkhead box P1)
- CAMK1D (calcium/calmodulin dependent protein kinase ID)
- LDB2 (LIM domain binding 2)
- MAGI1 (membrane associated guanylate kinase, WW and PDZ domain containing 1)
- ROS1 (ROS proto-oncogene 1, receptor tyrosine kinase)
- PRKCE (protein kinase C epsilon)
- ADAMTSL1 (ADAMTS like 1)
- GNAL (G protein subunit alpha L)
- FGF14 (fibroblast growth factor 14)
- MBP (myelin basic protein)
- MFSD2A (MFSD2 lysolipid transporter A, lysophospholipid)
- CREBBP (CREB binding lysine acetyltransferase)
- NME7 (NME/NM23 family member 7)
- NUAK1 (NUAK family kinase 1)
- UNC13C (unc-13 homolog C)
- FRMD6 (FERM domain containing 6)
- NCOA2 (nuclear receptor coactivator 2)
- DAB1 (DAB adaptor protein 1)
- AJAP1 (adherens junctions associated protein 1)
- PACSIN1 (protein kinase C and casein kinase substrate in neurons 1)
- KCNK1 (potassium two pore domain channel subfamily K member 1)
- SOX5 (SRY-box transcription factor 5)
- TUSC3 (tumor suppressor candidate 3)
- KLF12 (KLF transcription factor 12)
- LRIG1 (leucine rich repeats and immunoglobulin like domains 1)
- CORIN (corin, serine peptidase)
- C11orf21 (chromosome 11 open reading frame 21)
- USP31 (ubiquitin specific peptidase 31)
- TCEA3 (transcription elongation factor A3)
- LPP (LIM domain containing preferred translocation partner in lipoma)
- SLC6A5 (solute carrier family 6 member 5)
- SLC22A23 (solute carrier family 22 member 23)
- SLC9A9 (solute carrier family 9 member A9)
- ASTN1 (astrotactin 1)
- NFATC2 (nuclear factor of activated T cells 2)
- AKAP6 (A-kinase anchoring protein 6)
- LYRM4 (LYR motif containing 4)
- CCDC141 (coiled-coil domain containing 141)
- SLCO3A1 (solute carrier organic anion transporter family member 3A1)
- NUBPL (NUBP iron-sulfur cluster assembly factor, mitochondrial)
- NRG3 (neuregulin 3)
- CELF4 (CUGBP Elav-like family member 4)
- PALLD (palladin, cytoskeletal associated protein)
- NKAIN2 (sodium/potassium transporting ATPase interacting 2)
- CERKL (CERK like autophagy regulator)
- THEMIS (thymocyte selection associated)
- ADH6 (alcohol dehydrogenase 6 (class V))
- HMCN1 (hemicentin 1)

Gene list: abnormal ekg
Link: http://jjwanglab.org/gwasdb/gwasdb2/gwasdb2/go_trait/HP:0003115
